Gene set: ERK5 cascade
Species: Homo sapiens
Database: Harmonizome dataset GO Biological Process Annotations 2023
Description: An intracellular protein kinase cascade containing at least ERK5 (also called BMK1; a MAPK), a MEK (a MAPKK) and a MAP3K. The cascade can also contain two additional tiers: the upstream MAP4K and the downstream MAP Kinase-activated kinase (MAPKAPK). The kinases in each tier phosphorylate and activate the kinases in the downstream tier to transmit a signal within a cell. (Gene Ontology, GO_0070375)
Link: http://amigo.geneontology.org/amigo/term/GO_0070375
Set type: biological process
Association: gene-biological process associations from curated gene annotations
Measurement: association by literature curation

Genes (1):
- MEF2A (myocyte enhancer factor 2A)
